# sphingolipid delta-4 desaturase activity

Organism: Rattus norvegicus
Source: Gene Ontology annotations
Aspect: molecular function
Evidence codes: IBA biological aspect of ancestor; IEA electronic annotation; ISO sequence orthology; ISS sequence or structural similarity

Catalysis of the reaction: an N-acylsphinganine + 2 Fe(II)-[cytochrome b5] + O2 + 2 H+ = an N-acylsphing-4-enine + 2 Fe(III)-[cytochrome b5] + 2 H2O.

Genes annotated directly (4):
- Degs2 (delta(4)-desaturase, sphingolipid 2): enables, IEA; ISS; IBA; ISO
- Degs1l1 (delta(4)-desaturase, sphingolipid 1 like 1): enables, IEA; IBA
- Degs1 (delta(4)-desaturase, sphingolipid 1): enables, IEA; ISS; IBA; ISO
- Degs1l2 (delta(4)-desaturase, sphingolipid 1 like 2): enables, IEA; IBA

Identifier: GO:0042284
Synonyms: delta-4 sphingolipid desaturase activity
Parent terms: is a oxidoreductase activity, acting on paired donors, with oxidation of a pair of donors resulting in the reduction of molecular oxygen to two molecules of water
